# LEPROTL1

Organism: Homo sapiens
Source: miEAA, NPInter mature

microRNAs (66):
hsa-miR-301a-3p, hsa-miR-302d-3p, hsa-miR-448, hsa-miR-302c-3p, hsa-miR-380-3p, hsa-miR-130a-3p, hsa-miR-543, hsa-miR-3149, hsa-miR-3074-3p, hsa-miR-1279, hsa-miR-374a-3p, hsa-miR-26a-2-3p, hsa-miR-300, hsa-miR-381-3p, hsa-miR-548c-3p, hsa-miR-519c-3p, hsa-miR-3143, hsa-miR-922, hsa-miR-93-3p, hsa-miR-145-3p, hsa-miR-20a-3p, hsa-miR-2054, hsa-miR-548t-5p, hsa-miR-302b-3p, hsa-miR-4291,
hsa-miR-761, hsa-miR-4276, hsa-miR-106b-3p, hsa-miR-519b-3p, hsa-miR-149-3p, hsa-miR-520h, hsa-miR-519d-3p, hsa-miR-3148, hsa-miR-1825, hsa-miR-26b-3p, hsa-miR-606, hsa-miR-551b-3p, hsa-miR-517b-3p, hsa-miR-624-3p, hsa-miR-106a-3p, hsa-miR-519a-3p, hsa-miR-4295, hsa-miR-2278, hsa-miR-1297, hsa-miR-153-3p, hsa-miR-20b-3p, hsa-miR-148b-3p, hsa-miR-454-3p, hsa-miR-4255, hsa-miR-1286,
hsa-miR-595, hsa-miR-340-3p, hsa-miR-643, hsa-miR-323a-3p, hsa-miR-520g-3p, hsa-miR-152-3p, hsa-miR-130b-3p, hsa-miR-875-3p, hsa-miR-514b-3p, hsa-miR-548n, hsa-miR-17-3p, hsa-miR-214-3p, hsa-miR-301b-3p, hsa-miR-526b-3p, hsa-miR-513c-5p, hsa-miR-148a-3p
